tissue homeostasis
Macaca mulatta, Gene Ontology annotations

A homeostatic process involved in the maintenance of an internal steady state within a defined tissue of an organism, including control of cellular proliferation and death and control of metabolic function.

Identifier: GO:0001894
Parent terms: is a anatomical structure homeostasis; part of multicellular organismal-level homeostasis
Child terms with annotated genes: retina homeostasis (31); epithelial structure maintenance (29); maintenance of blood-brain barrier (8); maintenance of lens transparency (6); bone resorption (11); homeostasis of number of cells within a tissue (6); inhibition of non-skeletal tissue mineralization (2); cartilage homeostasis (1)
Aspect: biological process
Evidence codes: IEA electronic annotation; ISS sequence or structural similarity

Genes annotated directly (2):
- CD34 (CD34 molecule): involved in, IEA; ISS
- SOX9 (SRY-box transcription factor 9): involved in, IEA; ISS

Genes annotated directly: involved in, IEA (7):
- WWTR1 (WW domain containing transcription regulator 1)
- BAP1 (BRCA1 associated deubiquitinase 1)
- ASCL3 (achaete-scute family bHLH transcription factor 3)
- PRICKLE1 (prickle planar cell polarity protein 1)
- YAP1 (Yes1 associated transcriptional regulator)
- PERP (p53 apoptosis effector related to PMP22)
- SVEP1 (sushi, von Willebrand factor type A, EGF and pentraxin domain containing 1)

Further genes annotated to more specific terms (92):
A0A1D5QA68 ACP5 ADGRV1 ALPL ANGPT1 ANKH BBS1 BBS10 CDC45 CDH23 CDH3 CDHR1 CHMP4B CIB2 CLRN1 COMP CRACD CRB2 CXADR F2R FOXC1 FRAS1 FREM1 FREM2 FREM3
GCNT2 GPR55 HSPB1 HTR4 IL10RA IL17A ILDR1 INAVA IQCB1 LACRT LOC696443 LSR MAK MIP MUC13 MUC4 NOD2 NOTCH1 NPHP3 NXNL2 NXPE3 OCLN PCDH15 PIWIL4 PKP3
POC1B PRKACA PROM1 PRRC1 PTH PTH1R PTK2B RAB3D RBP4 RPE65 SH3GL2 SLC28A2 SLC2A1 SNAP25 SOD1 SPATA7 SRC STK39 STRAP TFF1 TFF2 TFF3 TJP1 TJP2 TJP3
TLR4 TLR9 TNFSF11 TPP1 TRAF6 TUBA4A TULP1 USH1C USH1G USH2A USP45 VEGFA VPS13B VSIG1 WHRN XIAP ZNF319
